normal pre-mRNA level
Schizosaccharomyces pombe, PomBase single-locus phenotype annotations

A cell phenotype observed in the vegetative growth phase of the life cycle in which the amount of any unspliced or incompletely spliced mRNA precursor measured in a cell is normal (i.e. indistinguishable from wild type).

Identifier: FYPO:0003620
Synonyms: normal pre-mRNA level during vegetative growth; normal pre-mRNA transcript level
Parent terms: is a normal RNA level during vegetative growth

Genes whose perturbation gives this phenotype (10):
- prp2 (U2 small nuclear RNA auxiliary factor small subunit, U2AF-59): prp2-C387Y (amino_acid_mutation, Not assayed or wild type, gel electrophoresis) PMID:15548596
- prp11 (ATP-dependent RNA helicase Prp11): prp11-1 (unknown, Not assayed or wild type, gel electrophoresis) PMID:11350031
- pab2 (poly(A)-binding protein Pab2): pab2delta (deletion, transcript expression level) PMID:21981922
- ski7 (ski complex-interacting GTPase): ski7delta (deletion, transcript expression level) PMID:21981922
- snu4 (ncRNA): prp13-1 (nucleotide_mutation, Not assayed or wild type, gel electrophoresis) PMID:20018856
- cid14 (TRAMP complex poly(A) polymerase subunit Cid14): cid14delta (deletion, transcript expression level) PMID:21981922
- uaf2 (U2 auxiliary factor small subunit Uaf2): uaf2-Y108A,F111A (amino_acid_mutation, Not assayed or wild type, gel electrophoresis) PMID:15548596
- prp12 (U2 snRNP-associated protein): prp12-1 (nucleotide_mutation, Not assayed or wild type, gel electrophoresis) PMID:11350031
- cdc28 (ATP-dependent RNA helicase Cdc28): prp8-1 (unknown, Not assayed or wild type, gel electrophoresis) PMID:11350031
- mtr4 (TRAMP complex ATP-dependent RNA helicase subunit Mtr4): mtr4+ (wild_type, Knockdown, transcript expression level) PMID:21981922
